GO term: cellular response to diamide
Species: Mus musculus
Database: Gene Ontology annotations
Description: Any process that results in a change in state or activity of a cell (in terms of movement, secretion, enzyme production, gene expression, etc.) as a result of a diamide (N,N,N',N'-tetramethyldiazene-1,2-dicarboxamide) stimulus.
Identifier: GO:0072738
Synonyms: cellular response to N,N,N',N'-tetramethyldiazene-1,2-dicarboxamide
Parent terms: is a response to diamide; is a cellular response to nitrogen compound
Aspect: biological process
Evidence codes: IEA electronic annotation; ISO sequence orthology; ISS sequence or structural similarity

Genes annotated directly (2):
- Daxx (Fas death domain-associated protein): involved in, ISS; ISO
- Hsf1 (heat shock factor 1): involved in, ISS; IEA; ISO
